Organism: Macaca mulatta
Source: Gene Ontology annotations
Aspect: biological process
Evidence codes: IBA biological aspect of ancestor; IDA direct assay; IEA electronic annotation; IMP mutant phenotype; ISS sequence or structural similarity

Genes annotated directly (2):
- DEFB4 (b-defensin2-like): involved in, ISS
- SPAG11B (sperm associated antigen 11B): involved in, IDA PMID:16411022; IMP PMID:16411022

Genes annotated directly: involved in, IBA (63):
- A0A5F7ZAL9
- CCL4L1 (chemokine (C-C motif) ligand 4-like 1)
- CCL15 (C-C motif chemokine ligand 15)
- REG1A (regenerating islet-derived 1 alpha)
- CCL26 (C-C motif chemokine ligand 26)
- CCL27 (C-C motif chemokine ligand 27)
- RTD1A (demidefensin 2)
- LOC574310 (alpha-defensin 3 precursor)
- RTD1C (demidefensin 3)
- CCL28 (C-C motif chemokine ligand 28)
- CCL25 (C-C motif chemokine ligand 25)
- CCL2 (C-C motif chemokine ligand 2)
- CXCL8 (C-X-C motif chemokine ligand 8)
- GNLY (granulysin)
- CCL11 (C-C motif chemokine ligand 11)
- CCL3 (chemokine (C-C motif) ligand 3)
- H2BC9 (H2B clustered histone 9)
- LOC714001 (histone H2B type 1-K)
- CCL16 (C-C motif chemokine ligand 16)
- RTD1B (demidefensin 1)
- CCL22 (C-C motif chemokine ligand 22)
- A0A5F8A603
- LOC716890 (regenerating islet-derived protein 3-alpha)
- ANG (angiogenin)
- LOC100426537 (C-C motif chemokine 3-like)
- XCL1 (chemokine (C motif) ligand 1)
- H2BC18 (H2B clustered histone 18)
- P60032
- LOC711810 (lithostathine-1-alpha)
- H2BC17 (H2B clustered histone 17)
- P60031
- REG1B (regenerating family member 1 beta)
- H2BC26 (H2B clustered histone 26)
- DEFA6 (defensin alpha 6)
- A0A1D5QG97
- CCL7 (C-C motif chemokine ligand 7)
- CCL14 (C-C motif chemokine ligand 14)
- H2BC5 (H2B clustered histone 5)
- CCL5 (C-C motif chemokine ligand 5)
- LOC100423131 (lymphotactin)
- DEFA4 (defensin, alpha 4, corticostatin)
- DEFA1 (defensin alpha 1)
- CCL21 (C-C motif chemokine ligand 21)
- CCL1 (C-C motif chemokine ligand 1)
- H2BC15 (H2B clustered histone 15)
- LOC100430627 (C-C motif chemokine 4)
- P82319
- CXCL14 (C-X-C motif chemokine ligand 14)
- P82320
- CXCL13 (C-X-C motif chemokine ligand 13)
- LOC100423954 (C-C motif chemokine 3-like 1)
- CCL18 (C-C motif chemokine ligand 18)
- PF4V1 (platelet factor 4 variant 1)
- A0A5F7ZH18
- CCL23 (chemokine (C-C motif) ligand 23)
- CX3CL1 (C-X3-C motif chemokine ligand 1)
- LOC114673087 (C-C motif chemokine 3-like 1)
- CCL8 (C-C motif chemokine ligand 8)
- CCL19 (C-C motif chemokine ligand 19)
- PPBP (pro-platelet basic protein)
- LOC701946 (C-X-C motif chemokine 5)
- H2BC14 (H2B clustered histone 14)
- A0A1D5QQV7

Genes annotated directly: involved in, IBA; IEA (13):
- RNASE6 (ribonuclease A family member 6)
- H2BC10 (H2B clustered histone 10)
- CCL13 (C-C motif chemokine ligand 13)
- H2BC11 (H2B clustered histone 11)
- HRG (histidine rich glycoprotein)
- CAMP (cathelicidin antimicrobial peptide)
- REG3G (regenerating family member 3 gamma)
- H2BC12 (H2B clustered histone 12)
- CXCL6 (C-X-C motif chemokine ligand 6)
- S100A12 (S100 calcium binding protein A12)
- S100A9 (S100 calcium binding protein A9)
- PF4 (platelet factor 4)
- BPIFA1 (BPI fold containing family A member 1)

Genes annotated directly: involved in, IEA (15):
- DEFB1 (defensin beta 1)
- DEFB118 (defensin beta 118)
- DEFB127 (defensin beta 127)
- F2 (coagulation factor II, thrombin)
- FAM3A (FAM3 metabolism regulating signaling molecule A)
- FAU (FAU ubiquitin like and ribosomal protein S30 fusion)
- GAPDH (glyceraldehyde-3-phosphate dehydrogenase)
- LOC107000809 (large ribosomal subunit protein eL39)
- LTF (lactotransferrin)
- MUC7 (mucin 7, secreted)
- PGLYRP1 (peptidoglycan recognition protein 1)
- PGLYRP3 (peptidoglycan recognition protein 3)
- PGLYRP4 (peptidoglycan recognition protein 4)
- PLA2G1B (phospholipase A2 group IB)
- RNASE7 (ribonuclease A family member 7)

Further genes annotated to more specific terms (2):
ELANE, KLK5

GO term: antimicrobial humoral immune response mediated by antimicrobial peptide
An immune response against microbes mediated by anti-microbial peptides in body fluid.
Identifier: GO:0061844
Synonyms: antimicrobial peptide-mediated antimicrobial humoral response
Parent terms: is a antimicrobial humoral response
Child terms with annotated genes: antimicrobial peptide production (2)
